Cell type: Macrophage, Intestine, Invasive adenocarcinoma
Species: Mus musculus
Database: CellMarker 2.0
Cell Ontology: CL:0000235
Papers: Tumor-initiating stem cell shapes its microenvironment into an immunosuppressive barrier and pro-tumorigenic niche. Cell reports 2021 (PMID 34496236)
Tissue: Intestine
Condition: Invasive adenocarcinoma

Marker genes (1):
- Itgam (integrin alpha M): experiment (PMID 34496236)
